# histone deacetylase binding

Organism: Canis lupus familiaris
Source: Gene Ontology annotations
Aspect: molecular function
Evidence codes: IBA biological aspect of ancestor; IEA electronic annotation

Binding to histone deacetylase.

Genes annotated directly (3):
- BRMS1L (BRMS1 like transcriptional repressor): enables, IBA
- BRMS1 (BRMS1 transcriptional repressor and anoikis regulator): enables, IBA
- A0A8I3PDI6: enables, IBA

Genes annotated directly: enables, IEA (70):
PHF6, TFAP4, GLI3, CRY1, ZNHIT1, CAMTA2, ZBTB7B, NR2E1, RELA, PHB1, BCOR, NIPBL, NACC2, PRKN, GCM1, ZMYND15, SPI1, MEF2A, THAP7, HOXA10, CBX5, MIER2, ANKRA2, NR2C1, HDAC2,
H1-4, MEF2C, TBX2, CHD4, MIER3, NCOR1, RFXANK, MEF2D, SMYD4, GMNN, DACT1, IKZF3, HIC1, SMG5, HDAC3, LEF1, BCL3, BHLHE41, CIRSR, MIER1, NCOR2, HEY2, DDX20, TWIST1, DHX36,
SP1, HIF1A, HSP90AA1, NKX3-1, TCF21, USF1, CEBPB, CHD5, MYOCD, FOXP3, HDAC10, ANKRD1, AKAP8, HDAC1, SIX3, KAT2A, WDTC1, RBBP4, HDAC6, SIK1

Genes annotated directly: enables, IBA; IEA (6):
A0A8I3Q0G1, BLTP3A, KCTD21, MEF2B, MTA1, MTA2

Identifier: GO:0042826
Parent terms: is a enzyme binding
